Organism: Mus musculus
Source: miEAA, GO Annotations indirect mature

microRNAs (5):
mmu-miR-124-3p, mmu-miR-301b-3p, mmu-miR-344d-3p, mmu-miR-344e-3p, mmu-miR-410-3p

microRNA set: central element (GO:0000801)
